# TG(18:1(9Z)/18:3(6Z,9Z,12Z)/20:4(5Z,8Z,11Z,14Z))

Organism: Homo sapiens
Source: Harmonizome dataset HMDB Metabolites of Enzymes
Set type: metabolite
Association: protein-metabolite associations by manual literature curation
Measurement: association by literature curation

Genes (34):
APOA1, CETP, APOB, APOA4, PNLIPRP2, MGLL, SLC27A1, APOE, PNLIP, MTTP, LIPC, LIPE, CPT1A, CES1, CPT2, MOGAT3, CEL, PNPLA3, LIPG, P4HB, APOA5, CD36, PNLIPRP1, LIPF, MOGAT1,
APOC3, MOGAT2, CPT1B, DGAT2, LPL, PNPLA4, PLB1, DGAT1, LIPA

Link: http://www.hmdb.ca/metabolites/HMDB50030
